Organism: Rattus norvegicus
Source: miEAA, GO Annotations indirect mature

microRNAs (1):
rno-miR-133a-5p

microRNA set: contractile actin filament bundle assembly (GO:0030038)
